viral hepatitis
Homo sapiens, Harmonizome dataset GWASdb SNP-Phenotype Associations

A hepatitis that involves viral infection causing inflammation of the liver. (Human Disease Ontology, DOID_1884)

Link: http://jjwanglab.org/gwasdb/gwasdb2/gwasdb2/go_trait/HP:0006562
Set type: phenotype
Association: gene-phenotype associations by manual GWAS curation
Measurement: genetic association by data aggregation from genome-wide association and other genetic association studies

Genes (46):
HPR, HLA-DPB1, HLA-DPA1, IFNL3, HLA-DQB2, DDRGK1, TCF19, EHMT2, TAP2, HLA-DQB1, HLA-DQA2, MIR3135B, CCHCR1, DDR1, HLA-DRA, SFTA2, GTF2H4, EFCAB14, KCNB1, SLC22A3, AK9, DNASE2B, CWH43, TANC1, IKZF2,
GRIP1, ASIC2, FMN1, HIRA, SEMA5A, SLC19A3, CLTCL1, LOC643542, ITGA1, MECOM, ACVR1, COL19A1, SKIL, COL4A1, GIGYF1, LRP1B, MAN2B2, MACF1, MTCL1, PLCG2, CACNB2
